Regulator (lncRNA or gene): HBX
Species: Homo sapiens
Database: LncTarD

Positively regulated targets (3):
- DBH-AS1 (DBH antisense RNA 1): Hepatocellular carcinoma, cell proliferation(+);cell survival(+);MAPK signaling pathway(+); PMID 26393879
- SNHG20 (small nucleolar RNA host gene 20): Hepatocellular carcinoma, cell growth(+);cell proliferation(+);apoptosis process(-); Hepatocellular carcinoma, cell proliferation(+);apoptosis process(-); PMID 30690477
- TRERNA1 (translation regulatory long non-coding RNA 1): Hepatocellular carcinoma, cancer progression(+);chemoresistance(+);cell proliferation(+);prognosis(+); PMID 33839325
